Organism: Homo sapiens
Source: miEAA, miRPathDB GO Biological process mature

microRNAs (65):
- hsa-miR-452-5p
- hsa-miR-206
- hsa-miR-92a-3p
- hsa-miR-27b-3p
- hsa-miR-182-5p
- hsa-miR-33a-5p
- hsa-miR-133b
- hsa-miR-574-3p
- hsa-miR-448
- hsa-miR-203a-3p
- hsa-miR-221-3p
- hsa-miR-223-3p
- hsa-miR-101-3p
- hsa-miR-494-3p
- hsa-miR-4325
- hsa-miR-141-3p
- hsa-miR-3678-3p
- hsa-miR-18a-5p
- hsa-miR-339-3p
- hsa-miR-138-5p
- hsa-miR-135a-5p
- hsa-miR-10b-5p
- hsa-miR-145-5p
- hsa-miR-33b-5p
- hsa-miR-124-3p
- hsa-miR-30a-5p
- hsa-miR-34b-5p
- hsa-miR-146a-5p
- hsa-miR-422a
- hsa-miR-144-3p
- hsa-miR-155-5p
- hsa-miR-126-3p
- hsa-miR-125b-5p
- hsa-miR-214-3p
- hsa-miR-22-3p
- hsa-miR-26a-5p
- hsa-miR-27a-5p
- hsa-miR-148a-3p
- hsa-miR-4750-3p
- hsa-miR-181a-5p
- hsa-miR-21-5p
- hsa-miR-27a-3p
- hsa-miR-146b-5p
- hsa-miR-524-5p
- hsa-miR-34a-5p
- hsa-miR-153-3p
- hsa-miR-2277-5p
- hsa-miR-34a-3p
- hsa-miR-1179
- hsa-miR-1471
- hsa-miR-205-5p
- hsa-miR-125a-5p
- hsa-miR-6083
- hsa-miR-212-3p
- hsa-miR-200b-3p
- hsa-miR-200c-3p
- hsa-miR-29a-3p
- hsa-miR-200a-3p
- hsa-miR-451a
- hsa-miR-142-3p
- hsa-miR-218-5p
- hsa-miR-106a-5p
- hsa-miR-181b-5p
- hsa-miR-9-3p
- hsa-miR-9-5p

microRNA set: cellular response to lipid
